Organism: Saccharomyces cerevisiae S288C
Source: Gene Ontology annotations
Aspect: biological process
Evidence codes: IGI genetic interaction; IMP mutant phenotype

Genes annotated directly (4):
- EAF3 (Eaf3p): involved in, IMP PMID:21248844
- ISW2 (DNA translocase): involved in, IGI with PAP2 PMID:18075583
- RCO1 (Rco1p): involved in, IMP PMID:21248844
- SET2 (histone methyltransferase SET2): involved in, IMP PMID:21248844

GO term: negative regulation of antisense RNA transcription
Any process that decreases the frequency, rate or extent of the synthesis of antisense RNA, an RNA molecule complementary in sequence to another RNA or DNA molecule, which, by binding the latter, acts to inhibit its function and/or completion of synthesis, on a template of DNA.
Identifier: GO:0060195
Parent terms: is a negative regulation of DNA-templated transcription; is a regulation of antisense RNA transcription
Regulates: negatively regulates antisense RNA transcription
